Gene set: MTA1
Species: Homo sapiens
Database: Enrichr library BioPlex 2017
Set type: proteins that physically interact with the named protein or belong to its complex
Resource: http://bioplex.hms.harvard.edu/

Genes (21):
- BCL11A (BCL11 transcription factor A)
- CPNE5 (copine 5)
- FAM219A (family with sequence similarity 219 member A)
- GATAD2A (GATA zinc finger domain containing 2A)
- GATAD2B (GATA zinc finger domain containing 2B)
- HDAC1 (histone deacetylase 1)
- IKZF1 (IKAROS family zinc finger 1)
- L3MBTL2 (L3MBTL histone methyl-lysine binding protein 2)
- MBD3L1 (methyl-CpG binding domain protein 3 like 1)
- PHF20L1 (PHD finger protein 20 like 1)
- RBBP4 (RB binding protein 4, chromatin remodeling factor)
- RBBP7 (RB binding protein 7, chromatin remodeling factor)
- SIRT1 (sirtuin 1)
- TCF19 (transcription factor 19)
- TSHZ3 (teashirt zinc finger homeobox 3)
- TXNIP (thioredoxin interacting protein)
- ZBTB46 (zinc finger and BTB domain containing 46)
- ZNF219 (zinc finger protein 219)
- ZNF423 (zinc finger protein 423)
- ZNF512B (zinc finger protein 512B)
- ZNF521 (zinc finger protein 521)
